GO term: regulation of endocytic recycling
Species: Nakaseomyces glabratus CBS 138
Database: Gene Ontology annotations
Description: Any process that modulates the frequency, rate or extent of endocytic recycling.
Identifier: GO:2001135
Parent terms: is a regulation of intracellular transport; is a regulation of vesicle-mediated transport
Regulates: regulates endocytic recycling
Aspect: biological process
Evidence codes: IEA electronic annotation

Genes annotated directly (1):
- CAGL0F05269g: acts upstream of or within, IEA
